Organism: Homo sapiens
Source: Enrichr library Azimuth 2023
Set type: marker genes of a cell type
Resource: https://azimuth.hubmapconsortium.org/

Genes (9):
- SYTL5 (synaptotagmin like 5)
- SOX6 (SRY-box transcription factor 6)
- FAM20A (FAM20A golgi associated secretory pathway pseudokinase)
- SST (somatostatin)
- NCAM2 (neural cell adhesion molecule 2)
- LINGO2 (leucine rich repeat and Ig domain containing 2)
- KIRREL3 (kirre like nephrin family adhesion molecule 3)
- TAC1 (tachykinin precursor 1)
- CDH12 (cadherin 12)

Set: Motor Cortex-cluster-SST+ FAM20A+ Layer 1-3 GABAergic Neuron
